GO term: monoatomic anion transmembrane transport
Species: Xenopus tropicalis
Database: Gene Ontology annotations
Description: The process in which a monoatomic anion is transported across a membrane. Monatomic anions (also called simple anions) are negatively charged ions consisting of exactly one atom.
Identifier: GO:0098656
Synonyms: anion transmembrane transport
Parent terms: is a monoatomic anion transport; is a monoatomic ion transmembrane transport
Child terms with annotated genes: chloride transmembrane transport (49); iodide transmembrane transport (1)
Aspect: biological process
Evidence codes: IEA electronic annotation; ISS sequence or structural similarity

Genes annotated directly (4):
- vdac2 (voltage-dependent anion channel 2): acts upstream of or within, IEA
- vdac1 (voltage-dependent anion channel 1): acts upstream of or within, IEA
- vdac3 (voltage-dependent anion channel 3): acts upstream of or within, IEA
- lrrc8e (leucine rich repeat containing 8 VRAC subunit E): acts upstream of or within, ISS

Further genes annotated to more specific terms (50):
best4, slc12a3l, gabra3, best3, ano1, LOC101735178, slc26a3, slc26a2.2, gabrr3, slc26a1, slc26a11, glrb, slc26a3.2, slc26a10, gabrb2, gabrb3, best2, best1, glra3, glra2, clcn7, gabrg2, gabrp, slc12a2, ano2,
slc26a4.3, glra1, gabra1, gabrb1, slc26a6, slc26a2, gabrd, slc26a5, LOC105947015, slc5a5, gabra6, LOC100486148, slc12a1, slc26a4l, gabra2, slc26a7, ano10, LOC100490720, cftr, gabrr1, LOC100496398, ano6, LOC116410948, gabra5, gabrg3
